# hyperphosphatemic familial tumoral calcinosis

Organism: Caenorhabditis elegans
Source: Alliance of Genome Resources disease annotations
Evidence codes: IEA electronic annotation

A calcinosis characterized by autosomal recessive inheritance of elevated blood calcium levels and calcium phosphate crystals in cutaneous and subcutaneous tissues that has material basis in mutation in the GALNT3 gene, the FGF23 gene, or the KL gene.

Associated genes (3):
- klo-2 (Glycoside hydrolase family 1 protein): implicated via orthology, IEA based on KL (Hsa), Kl (Mmu)
- klo-1 (Glycoside hydrolase family 1 protein): implicated via orthology, IEA based on KL (Hsa), Kl (Mmu)
- gly-5 (Polypeptide N-acetylgalactosaminyltransferase 5): implicated via orthology, IEA based on GALNT3 (Hsa), Galnt3 (Mmu)

Identifier: DOID:0111063
Synonyms: cortical hyperostosis with hyperphosphatemia; familial hyperphosphatemic tumoral calcinosis/hyperphosphatemic hyperostosis syndrome; familial Teutschlaender disease; HFTC; HHS; hypercalcemic tumoral calcinosis
Parent terms: is a hyperphosphatemia; is a autosomal recessive disease; is a calcinosis; is a inherited metabolic disorder
